# roof of mouth development

Organism: Danio rerio
Source: FishEnrichr library Phenotype GeneRIF
Set type: genes linked to the term through PubMed papers that mention both

Genes (10):
- cnbpb (CCHC-type zinc finger, nucleic acid binding protein b)
- crispld2 (cysteine rich secretory protein LCCL domain containing 2)
- dcaf7 (ddb1 and cul4 associated factor 7)
- frzb (frizzled related protein)
- gpc4 (glypican 4)
- grhl3 (grainyhead like transcription factor 3)
- irf6 (interferon regulatory factor 6)
- wls (Wnt ligand secretion mediator)
- wnt5b (wingless-type MMTV integration site family, member 5b)
- wnt9a (wingless-type MMTV integration site family, member 9A)
